GO term: D-glucose transmembrane transport
Species: Aspergillus nidulans FGSC A4
Database: Gene Ontology annotations
Description: The process in which D-glucose is transported across a membrane.
Identifier: GO:1904659
Synonyms: glucose transmembrane transport
Parent terms: is a hexose transmembrane transport
Aspect: biological process
Evidence codes: IDA direct assay; IMP mutant phenotype

Genes annotated directly (2):
- ANIA_05860 (hexose transporter mstE): acts upstream of or within, IMP PMID:16418173
- ANIA_06669 (glucose sensor mstC): acts upstream of or within, IDA PMID:24751997; IMP PMID:24751997
